Disease: mitochondrial complex IV deficiency nuclear type 3
Species: Rattus norvegicus
Database: Rat Genome Database disease ontology annotations
Description: A COX deficiency, benign infantile mitochondrial myopathy that has material basis in homozygous or compound heterozygous mutation in the COX10 gene on chromosome 17p12.
Identifier: DOID:0070492
Synonyms: MC4DN3
Parent terms: is a autosomal recessive disease; is a COX deficiency, benign infantile mitochondrial myopathy
Evidence codes: ISO sequence orthology

Genes annotated directly (1):
- Cox10 (cytochrome c oxidase assembly factor heme A:farnesyltransferase COX10): ISO from OMIM; ISO from ClinVar PMID:22592081
